GO term: glycosaminoglycan metabolic process
Species: Gallus gallus
Database: Gene Ontology annotations
Description: The chemical reactions and pathways involving glycosaminoglycans, any of a group of linear polysaccharides composed of repeating disaccharide units.
Identifier: GO:0030203
Synonyms: glycosaminoglycan metabolism
Parent terms: is a aminoglycan metabolic process
Child terms with annotated genes: peptidoglycan metabolic process (4); glycosaminoglycan biosynthetic process (16); glycosaminoglycan catabolic process (19); hyaluronan metabolic process (21)
Aspect: biological process
Evidence codes: IBA biological aspect of ancestor; IEA electronic annotation

Genes annotated directly (4):
- GNS (glucosamine (N-acetyl)-6-sulfatase): involved in, IEA
- HEXB (hexosaminidase subunit beta): involved in, IBA; IEA
- HEXA (hexosaminidase subunit alpha): involved in, IBA; IEA
- CLN6 (ceroid-lipofuscinosis, neuronal 6, late infantile, variant): involved in, IEA

Further genes annotated to more specific terms (37):
A0A8V0Z1U8, ABCC5, B3GALT6, B3GAT1, B3GAT3, B4GALT7, CEMIP, CEMIP2, EXT1, GUSB, HAS2, HAS3, HMMR, HS3ST1, HS3ST1L, HS3ST3A1, HYAL1, HYAL2, HYAL3, HYAL6, IDS, ITIH2, ITIH3, ITIH5, ITIH6,
LOC418701, LYG3, LYG4, LYVE1, PGLYRP2, SGSH, SPAM1, STAB2, TGDS, TNFAIP6, UGDH, UXS1
